# bicarbonate transport (GO:0015701)

Organism: Caenorhabditis elegans
Source: WormEnrichr library GO Biological Process AutoRIF Predicted zscore
Set type: genes predicted for the term from their co-expression with genes already linked to it

Genes (200):
aat-5, abts-3, acy-2, aex-3, aexr-3, amt-3, arrd-17, avr-14, C03H5.6, C26D10.6, cab-1, cal-4, camt-1, ccb-1, cdka-1, ceh-18, cest-19, cha-1, cho-1, ckr-1, ckr-2, clh-2, clip-1, cmk-1, cpna-5,
daf-37, daf-5, dgk-1, dgk-3, dgk-5, DH11.5, dkf-2, dlk-1, dmsr-1, dmsr-8, dop-1, dop-2, dop-3, dop-5, drn-1, dyn-1, eat-4, egl-2, egl-21, egl-8, exp-2, F10E7.9, F19C6.3, F21D12.3, F28E10.1,
F32B5.7, F54C9.7, F54G2.1, flp-1, flp-18, frm-8, gar-1, gar-2, gbb-1, gbb-2, gcy-28, gfrl-1, glb-24, glb-25, glc-3, glr-5, glt-4, gnrr-4, gpa-7, gpcp-1, grk-2, H10E21.5, hif-1, ida-1, ilcr-1,
inx-1, jip-1, jnk-1, jph-1, K05F1.6, K09E9.4, kcnl-1, kcnl-2, kin-1, kin-2, klp-4, klu-1, kvs-3, lec-3, lev-10, lgc-39, lgc-46, lgc-50, lgc-56, lim-9, lin-14, madd-4, marc-5, mca-3, mec-1,
mef-2, mfsd-6, mgl-2, mgl-3, mpz-1, nanp-1, nca-2, ncs-2, ncx-4, nep-11, nep-2, nep-21, nep-26, nhr-1, nhr-88, nlp-13, nlp-14, nlp-18, nlp-8, npr-10, npr-16, npr-2, npr-3, npr-7, nrsn-1,
nrx-1, nssp-70, pde-1, pde-3, pde-4, pde-6, pdf-1, pdfr-1, pghm-1, pitp-1, plc-1, pll-1, prhg-1, ptl-1, qui-1, rab-3, rbf-1, rga-6, rgs-6, rimb-1, rpy-1, saeg-1, sbt-1, seb-3, shl-1,
sipa-1, slo-2, snt-1, snt-3, snt-4, sol-1, srsy-2, sue-1, sul-2, syd-1, T04C9.1, T12A7.2, T28D6.5, tag-180, tax-6, tbc-8, tom-1, tpa-1, trk-1, trp-2, twk-2, tyra-3, ubc-17, unc-1, unc-10,
unc-103, unc-104, unc-13, unc-14, unc-17, unc-18, unc-2, unc-25, unc-36, unc-41, unc-43, unc-49, unc-58, unc-64, unc-7, unc-77, unc-79, unc-80, unc-9, VM106R.1, W05H12.1, xbx-5, Y53F4B.12, Y54G2A.26, ZC581.9
